Autosomal recessive spastic paraplegia type 57
Homo sapiens, Orphanet rare diseases and associated genes

Autosomal recessive spastic paraplegia type 57 (SPG57) is an extremely rare, complex type of hereditary spastic paraplegia, characterized by onset in infancy of pronounced leg spasticity (leading to the inability to walk independently), reduced visual acuity due to optic atrophy, and distal wasting of the hands and feet due to an axonal demyelinating sensorimotor neuropathy. SPG57 is caused by mutations in the TFG  gene (3q12.2) encoding protein TFG, which is thought to play a role in ER microtubular architecture and function.

Identifier: ORPHA:431329
Parent terms: is a Spastic paraplegia-optic atrophy-neuropathy and spastic paraplegia-optic atrophy-neuropathy-related disorder

Associated genes (1):
- TFG (trafficking from ER to golgi regulator): disease-causing germline mutation(s), PMID:23479643
